# anaplastic thyroid cancer cell

Organism: Homo sapiens
Source: Harmonizome dataset TISSUES Text-mining Tissue Protein Expression Evidence Scores
Set type: tissue
Association: protein-tissue associations from automated text-mining of biomedical literature
Measurement: association by text-mining

Anaplastic thyroid carcinoma is an aggressive form of cancer of the thyroid gland. (BRENDA Tissue and Enzyme Source Ontology, BTO_0003208)

Genes (76):
- RNF122 (ring finger protein 122)
- SLC5A5 (solute carrier family 5 member 5)
- CHST14 (carbohydrate sulfotransferase 14)
- TG (thyroglobulin)
- CDKN1A (cyclin dependent kinase inhibitor 1A)
- RPS19BP1 (ribosomal protein S19 binding protein 1)
- FGF12 (fibroblast growth factor 12)
- TP53 (tumor protein p53)
- AP1G1 (adaptor related protein complex 1 subunit gamma 1)
- ITCH (itchy E3 ubiquitin protein ligase)
- CAMLG (calcium modulating ligand)
- MIR25 (microRNA 25)
- NBN (nibrin)
- CASP3 (caspase 3)
- MIR17 (microRNA 17)
- RBBP4 (RB binding protein 4, chromatin remodeling factor)
- AKT1 (AKT serine/threonine kinase 1)
- CTSV (cathepsin V)
- SOCS5 (suppressor of cytokine signaling 5)
- RAP1GAP (RAP1 GTPase activating protein)
- ULBP2 (UL16 binding protein 2)
- TSHR (thyroid stimulating hormone receptor)
- CSRP3 (cysteine and glycine rich protein 3)
- GADD45A (growth arrest and DNA damage inducible alpha)
- TP73 (tumor protein p73)
- GADD45G (growth arrest and DNA damage inducible gamma)
- CNR2 (cannabinoid receptor 2)
- SNAI2 (snail family transcriptional repressor 2)
- ABCC3 (ATP binding cassette subfamily C member 3)
- HDAC9 (histone deacetylase 9)
- BAX (BCL2 associated X, apoptosis regulator)
- PIN1 (peptidylprolyl cis/trans isomerase, NIMA-interacting 1)
- BIRC5 (baculoviral IAP repeat containing 5)
- TNFSF10 (TNF superfamily member 10)
- SMAD6 (SMAD family member 6)
- RAC3 (Rac family small GTPase 3)
- DIO1 (iodothyronine deiodinase 1)
- RAC1 (Rac family small GTPase 1)
- BCL3 (BCL3 transcription coactivator)
- SAT1 (spermidine/spermine N1-acetyltransferase 1)
- S1PR3 (sphingosine-1-phosphate receptor 3)
- CCNB1 (cyclin B1)
- PARP1 (poly(ADP-ribose) polymerase 1)
- CCR4 (C-C motif chemokine receptor 4)
- LCN2 (lipocalin 2)
- PXN (paxillin)
- ANXA5 (annexin A5)
- THBS1 (thrombospondin 1)
- CASP8 (caspase 8)
- CDK1 (cyclin dependent kinase 1)
- HDAC6 (histone deacetylase 6)
- RHOB (ras homolog family member B)
- CDK2 (cyclin dependent kinase 2)
- SMAD4 (SMAD family member 4)
- CCND1 (cyclin D1)
- ENPP2 (ectonucleotide pyrophosphatase/phosphodiesterase 2)
- IGFBP6 (insulin like growth factor binding protein 6)
- ATG7 (autophagy related 7)
- INSL3 (insulin like 3)
- TERT (telomerase reverse transcriptase)
- HK2 (hexokinase 2)
- CASP9 (caspase 9)
- ZHX2 (zinc fingers and homeoboxes 2)
- CCNA2 (cyclin A2)
- TWIST1 (twist family bHLH transcription factor 1)
- MDM2 (MDM2 proto-oncogene)
- MAP2K1 (mitogen-activated protein kinase kinase 1)
- CDH1 (cadherin 1)
- ADAT2 (adenosine deaminase tRNA specific 2)
- AURKB (aurora kinase B)
- HRAS (HRas proto-oncogene, GTPase)
- PLK1 (polo like kinase 1)
- PROM1 (prominin 1)
- S1PR1 (sphingosine-1-phosphate receptor 1)
- HNF1B (HNF1 homeobox B)
- S100A4 (S100 calcium binding protein A4)
